Curated Gene Ontology annotations of one organism
Evidence codes: ISS sequence or structural similarity

ATP hydrolysis activity (molecular function, GO:0016887)
- P18600 (Actin 205): enables, ISS
- P18601 (Actin 211): enables, ISS
- P18602 (Actin 302): enables, ISS
- P18603 (Actin 403): enables, ISS

Organism: Artemia sp.
